GO term: pyridoxal 5'-phosphate synthase (glutamine hydrolysing) activity
Species: Saccharomyces cerevisiae S288C
Database: Gene Ontology annotations
Description: Catalysis of the reaction: D-ribose 5-phosphate + D-glyceraldehyde 3-phosphate + L-glutamine = pyridoxal 5'-phosphate + L-glutamate + 3 H2O + phosphate. The reaction occurs in two steps: L-glutamine + H2O = L-glutamate + NH4+, and subsequently D-ribose 5-phosphate + D-glyceraldehyde 3-phosphate + NH4+ = pyridoxal 5'-phosphate + 4 H2O + phosphate.
Identifier: GO:0036381
Parent terms: is a amine-lyase activity
Aspect: molecular function
Evidence codes: IDA direct assay; IEA electronic annotation

Genes annotated directly (2):
- SNZ1 (pyridoxine biosynthesis protein SNZ1): enables, IDA PMID:19523954; IEA
- SNZ3 (pyridoxine biosynthesis protein SNZ3): enables, IDA PMID:30498136; IEA

Genes annotated directly: enables, IEA (4):
- SNZ2 (pyridoxine biosynthesis protein SNZ2)
- SNO3 (putative pyridoxal 5'-phosphate synthase)
- SNO1 (putative pyridoxal 5'-phosphate synthase)
- SNO2 (putative pyridoxal 5'-phosphate synthase)

Complexes and other annotated entities (1):
- SNO1-SNZ1 pyridoxal 5'-phosphate synthase complex: enables, IDA PMID:14764090
